neuronal stem cell division
Rattus norvegicus, Gene Ontology annotations

The self-renewing division of a neuronal stem cell.

Identifier: GO:0036445
Synonyms: NSC division
Parent terms: is a somatic stem cell division
Aspect: biological process
Evidence codes: ISO sequence orthology; ISS sequence or structural similarity

Genes annotated directly (3):
- Fut9 (fucosyltransferase 9): involved in, ISS; ISO
- Pofut3 (protein O-fucosyltransferase 3): involved in, ISS; ISO
- Ulk4 (unc-51 like kinase 4): acts upstream of or within, ISO
